Structure: substantia nigra pars compacta
Species: Mus musculus
Database: Alliance of Genome Resources curated wild-type expression
Identifier: EMAPA:35836
Parent terms: part of substantia nigra
Aspect: anatomical structure

Genes expressed here (38):
- Lix1 (limb and CNS expressed 1): (TS28, RNA in situ) PMID:12638132
- Klhl1 (kelch-like 1): (TS28, RNA in situ) PMID:19515692
- Galnt17 (polypeptide N-acetylgalactosaminyltransferase 17): (TS28, RNA in situ) PMID:7808217
- Tub (TUB bipartite transcription factor): (TS28, RNA in situ) PMID:9700199
- Med1 (mediator complex subunit 1): (TS28, RNA in situ) PMID:12270043
- Ptpru (protein tyrosine phosphatase receptor type U): (TS28, RNA in situ) PMID:19515692
- Prkn (parkin RBR E3 ubiquitin protein ligase): (TS28, immunohistochemistry) PMID:11675120
- Atxn3 (ataxin 3): (TS28, immunohistochemistry) PMID:15233999
- Nme1 (NME/NM23 nucleoside diphosphate kinase 1): (TS28, RNA in situ) PMID:32853992
- Nwd1 (NACHT and WD repeat domain containing 1): (TS28, immunohistochemistry) PMID:30004576
- Rspo2 (R-spondin 2): (TS28, RNA in situ) PMID:30146491
- Slc6a3 (solute carrier family 6 (neurotransmitter transporter, dopamine), member 3): (TS28, RNA in situ) PMID:25071457; (TS28, knock-in reporter) PMID:15763133
- Th (tyrosine hydroxylase): (TS28, RNA in situ) PMID:17592014; (TS28, RNA in situ) PMID:23300874; 11 more
- Usp8 (ubiquitin specific peptidase 8): (TS27, immunohistochemistry) PMID:20633544
- Rab3c (RAB3C, member RAS oncogene family): (TS28, RNA in situ) PMID:19515692
- Nkx2-9 (NK2 homeobox 9): (TS28, knock-in reporter) PMID:34884468
- Adam11 (a disintegrin and metallopeptidase domain 11): (TS28, RNA in situ) PMID:12088751
- Slc29a4 (solute carrier family 29 (nucleoside transporters), member 4): (TS28, immunohistochemistry) PMID:17408864; (TS28, RNA in situ) PMID:17408864
- Slc18a2 (solute carrier family 18 (vesicular monoamine), member 2): (TS28, RNA in situ) PMID:17592014; (TS28, RNA in situ) PMID:23106268
- Strap (serine/threonine kinase receptor associated protein): (TS28, RNA in situ) PMID:32853992
- Sim1 (single-minded family bHLH transcription factor 1): (TS27, immunohistochemistry) PMID:21541283
- Dlk1 (delta like non-canonical Notch ligand 1): (TS28, RNA in situ) PMID:19515692
- Slc17a5 (solute carrier family 17 (anion/sugar transporter), member 5): (TS28, immunohistochemistry) PMID:16023578
- Snca (synuclein, alpha): (TS28, RNA in situ) PMID:17592014
- Nr4a2 (nuclear receptor subfamily 4, group A, member 2): (TS28, RNA in situ) PMID:19515692
- Gpr155 (G protein-coupled receptor 155): (TS28, RNA in situ) PMID:20537985
- Pphln1 (periphilin 1): (TS28, knock-in reporter) PMID:19621438
- Atp8a1 (ATPase phospholipid transporting 8A1): (TS28, RNA in situ) PMID:11015572
- Aldh1a1 (aldehyde dehydrogenase family 1, subfamily A1): (TS28, immunohistochemistry) PMID:17592014; (TS28, RNA in situ) PMID:17592014; 1 more
- Zfhx2 (zinc finger homeobox 2): (TS28, immunohistochemistry) PMID:23300874; (TS28, RNA in situ) PMID:23300874
- Manf (mesencephalic astrocyte-derived neurotrophic factor): (TS28, immunohistochemistry) PMID:18718866
- Gfra4 (glial cell line derived neurotrophic factor family receptor alpha 4): (TS28, RNA in situ) PMID:10958791
- Bcat1 (branched chain aminotransferase 1, cytosolic): (TS27, RNA in situ) PMID:17150414; (TS28, RNA in situ) PMID:17150414
- Nwd2 (NACHT and WD repeat domain containing 2): (TS28, RNA in situ) PMID:36341976
- Kcnj6 (potassium inwardly-rectifying channel, subfamily J, member 6): (TS28, RNA in situ) PMID:32853992
- Gpr26 (G protein-coupled receptor 26): (TS28, RNA in situ) PMID:17363172
- Fam3c (FAM3 metabolism regulating signaling molecule C): (TS28, immunohistochemistry) PMID:27256505
- Lrrk2 (leucine-rich repeat kinase 2): (TS28, RNA in situ) PMID:20403420; (TS28, RNA in situ) PMID:23675505
